Set: PE(22:0/15:0)
Species: Homo sapiens
Database: Harmonizome dataset HMDB Metabolites of Enzymes
Link: http://www.hmdb.ca/metabolites/HMDB09483
Set type: metabolite
Association: protein-metabolite associations by manual literature curation
Measurement: association by literature curation

Genes (42):
- PLA2G12B (phospholipase A2 group XIIB)
- PLD2 (phospholipase D2)
- PLA2G4B (phospholipase A2 group IVB)
- ATP11B (ATPase phospholipid transporting 11B (putative))
- PLA2G6 (phospholipase A2 group VI)
- ATP8B4 (ATPase phospholipid transporting 8B4 (putative))
- PLSCR3 (phospholipid scramblase 3)
- CEPT1 (choline/ethanolamine phosphotransferase 1)
- PLSCR5 (phospholipid scramblase family member 5)
- ABHD4 (abhydrolase domain containing 4, N-acyl phospholipase B)
- PLA2G2E (phospholipase A2 group IIE)
- PISD (phosphatidylserine decarboxylase)
- ATP10B (ATPase phospholipid transporting 10B (putative))
- PLA2G2F (phospholipase A2 group IIF)
- PEBP4 (phosphatidylethanolamine binding protein 4)
- ATP11C (ATPase phospholipid transporting 11C (ATP11C blood group))
- ATP11A (ATPase phospholipid transporting 11A)
- ATP8B3 (ATPase phospholipid transporting 8B3)
- SELENOI (selenoprotein I)
- ATP8B2 (ATPase phospholipid transporting 8B2)
- ATP10D (ATPase phospholipid transporting 10D (putative))
- PLTP (phospholipid transfer protein)
- PLA2G5 (phospholipase A2 group V)
- PLSCR1 (phospholipid scramblase 1)
- PEMT (phosphatidylethanolamine N-methyltransferase)
- ATP8A2 (ATPase phospholipid transporting 8A2)
- ATP9A (ATPase phospholipid transporting 9A)
- PLSCR4 (phospholipid scramblase 4)
- ATP8B1 (ATPase phospholipid transporting 8B1)
- ATP8A1 (ATPase phospholipid transporting 8A1)
- PLSCR2 (phospholipid scramblase 2)
- PLD4 (phospholipase D family member 4)
- PLA2G1B (phospholipase A2 group IB)
- ATP10A (ATPase phospholipid transporting 10A (putative))
- PLD1 (phospholipase D1)
- NAPEPLD (N-acyl phosphatidylethanolamine phospholipase D)
- PLA2G3 (phospholipase A2 group III)
- PLA2G2D (phospholipase A2 group IID)
- PEBP1 (phosphatidylethanolamine binding protein 1)
- PLA2G10 (phospholipase A2 group X)
- PLD3 (phospholipase D family member 3)
- PLA2G4A (phospholipase A2 group IVA)
